Organism: Homo sapiens
Source: miEAA, NPInter precursor

microRNAs (2):
hsa-mir-137, hsa-mir-181d

microRNA set: DUSP16
